regulation of integrin-mediated signaling pathway (GO:2001044)
Mus musculus, miEAA, GO Annotations indirect mature

microRNAs (1):
- mmu-miR-17-5p
